# SU-11652

Organism: Homo sapiens
Source: Probes & Drugs

Targets (9):
- EGFR (epidermal growth factor receptor): biochemical pActivity 5.52
- FGFR1 (fibroblast growth factor receptor 1): inhibitor; biochemical pActivity 6.77
- FLT1 (fms related receptor tyrosine kinase 1): inhibitor
- KDR (kinase insert domain receptor): inhibitor; biochemical pActivity 7.57
- KIT (KIT proto-oncogene, receptor tyrosine kinase): inhibitor; biochemical pActivity 8.0
- MELK (maternal embryonic leucine zipper kinase): biochemical pActivity 6.12; cellular pActivity 6.12
- NEK2 (NIMA related kinase 2): biochemical pActivity 5.1
- PDGFRA (platelet derived growth factor receptor alpha): cellular pActivity 7.0
- PDGFRB (platelet derived growth factor receptor beta): inhibitor; biochemical pActivity 8.52
